Organism: Escherichia coli K-12
Source: Gene Ontology annotations
Aspect: molecular function
Evidence codes: IDA direct assay; IMP mutant phenotype

Genes annotated directly (2):
- actP (acetate/glycolate:cation symporter): enables, IDA PMID:26211961
- pitA (metal phosphate:H(+) symporter PitA): enables, IMP PMID:23189244

GO term: tellurite transmembrane transporter activity
Enables the transfer of tellurite from one side of a membrane to the other. Tellurite is a salt of tellurous acid or an oxide of tellurium which occurs sparingly in tufts of white or yellowish crystals.
Identifier: GO:0015654
Parent terms: is a transmembrane transporter activity
